Human papillomavirus: curated Gene Ontology annotations
Source: UniProt-GOA
Evidence codes: ND no data

molecular_function (molecular function, GO:0003674)
- Q9UIZ7 (DNA 3'-5' helicase): enables, ND
- E6 (Protein E6): enables, ND
- Q9UIZ8 (DNA helicase E1 N-terminal Papillomavirus domain-containing protein): enables, ND

cellular_component (cellular component, GO:0005575)
- Q9UIZ7: is active in, ND
- E6: is active in, ND
- Q9UIZ8: is active in, ND

biological_process (biological process, GO:0008150)
- Q9UIZ7: involved in, ND
- E6: involved in, ND
- Q9UIZ8: involved in, ND
